# negative regulation of myeloid cell apoptotic process

Organism: Bos taurus
Source: Gene Ontology annotations
Aspect: biological process
Evidence codes: IEA electronic annotation

Any process that stops, prevents, or reduces the frequency, rate, or extent of a myeloid cell apoptotic process.

Genes annotated directly (1):
- APOH (apolipoprotein H): involved in, IEA

Further genes annotated to more specific terms (2):
- CCL5 (C-C motif chemokine ligand 5)
- EPO (erythropoietin)

Identifier: GO:0033033
Synonyms: down regulation of myeloid cell apoptosis; down-regulation of myeloid cell apoptosis; downregulation of myeloid cell apoptosis
Parent terms: is a regulation of myeloid cell apoptotic process; is a negative regulation of apoptotic process
Regulates: negatively regulates myeloid cell apoptotic process
Child terms with annotated genes: negative regulation of erythrocyte apoptotic process (1); negative regulation of macrophage apoptotic process (1)
